# Adenocarcinoma of pancreas

Organism: Homo sapiens
Source: DisGeNET, all sources
Class: Neoplastic Process

Score 0.1 to 0.3 (39):
BRCA1, BRCA2, CDKN2A, KRAS, SMAD4, TP53, ERBB2, PIK3CA, CTNNB1, HRAS, PALB2, EPCAM, STK11, TGFBR2, RNF43, BMPR1A, GNAS, MSH6, MLH1, MSH2, MYCN, NTHL1, PMS1, PMS2, POLE,
MAP2K2, RPS20, RXRA, SDHB, U2AF1, VEGFA, MED12, MYCNOS, SF3B2, FAN1, PALLD, MLH3, SEMA4A, CDC73

Score below 0.1, mostly text-mined (479):
EGFR, HMGA1, MUC4, MSLN, CFTR, HIF1A, CXCL8, PTGS2, SMUG1, MUC16, H3P10, CDKN1A, F3, MUC1, CEACAM6, PIK3CG, MAPK1, RET, CXCR4, MIR21, CD44, MARK2, F2R, GLI1, HDAC1,
IGF1, IL1A, PDX1, LUM, MDM2, PIK3CB, PIK3CD, PRSS1, PTEN, NR1I2, SQSTM1, SLC12A9, TRPM8, SLC52A2, PWAR1, LINC01194, MIR155, MIR217, RHOC, ATM, CCND1, BCL2, CCK, CCKBR, CDKN1B,
CDX2, CEACAM5, CRK, MAPK14, DCC, SLC29A1, EPO, ESR2, GAST, GEM, IAPP, IFI27, IFNG, IGF1R, IL6, ILK, L1CAM, LCN2, LGALS3, LGALS4, MTAP, MT-CO2, PLAU, PSMD9, RAD51,
RELA, RRM2, S100A4, SAI1, SPARC, SPINK1, SSTR2, SYT1, TEK, TGFB1, UCP2, WNT5A, AIMP2, PSCA, SLC28A1, GRAP2, GDF15, ZNRD2, AHSA1, DCTN6, HPSE, CBX7, RNF19A, NECTIN3, POLDIP2,
CD274, SLC39A3, DUOX2, TMED7, UGT1A7, TRPM7, PACC1, GORASP1, WNK1, TICAM2, MIR17, MIR210, MIR424, TMED7-TICAM2, MIR4772, MTCO2P12, H3P23, NAT1, ACTB, ADM, AFP, AKT1, ALCAM, ALOX5, ALPI,
ALPP, ANGPT1, ANGPT2, ANXA2, APC, APP, ARSA, STS, ATP1A3, AVP, BCL2L1, CEACAM1, BMP1, BRAF, VPS51, CA2, CAT, CAV1, RUNX3, CCND2, CD36, CD40, CD47, CDC42, CDH1,
CDKN2B, CEACAM3, CEACAM7, CEACAM4, CCR5, CCR7, COL11A1, CSF2, CX3CR1, CYP1A1, CYP1A2, DAB2, DAP, DCK, DCTD, NQO1, DPEP1, EFNB2, EGF, ELAVL1, EPHA4, EPHB2, ERBB3, ERCC4, ESR1,
ETS1, ETV6, EYA2, EZH2, F2RL1, F9, F11, FABP1, EFEMP1, FEN1, FES, FGF1, FGFR1, FHIT, FKBP5, FOXO1, FLOT2, FN1, NR5A2, GAPDH, GATA6, GOT2, GPC1, GSTM1, GSTT1,
HDAC2, HFE, HGF, HLA-DQB1, HMMR, NR4A1, HNF4A, HOXB7, ICAM1, ID1, IFIT3, IGFBP2, IL1B, IL1RAP, IL2RA, IL18, IDO1, ISG20, ITGB4, JAG2, JAK1, CD82, KDR, KISS1, KRT19,
LAMC2, LDLR, LLGL1, LSP1, MCL1, MCM2, MAP3K1, MEN1, MET, MIA2, MMP9, MPO, MRC1, MST1, MUC3A, MUC7, MVD, NEDD4, NGF, PNP, NTS, NTSR1, ODC1, PEBP1, PAEP,
SERPINE1, REG3A, PAWR, PDGFRB, POLA1, SERPINF1, PENK, PFN1, SERPINA1, PLG, POLR2D, PON1, PRKCA, MAPK8, PSG2, TAS2R38, PTCH1, PTHLH, PTK2, QSOX1, NECTIN1, PXN, RAC1, RAF1, RBL2,
RBP4, RECQL, RNASE3, RPS6KB1, RREB1, RRM1, SCTR, CCL1, CCL14, CCL21, CX3CL1, SDC1, SDC2, CXCL12, SEL1L, SELL, SFTPD, SHH, ST3GAL4, ST3GAL3, SLC2A1, SMARCA4, SOX9, SP1, SPAG1,
SPG7, SPP1, SRC, SSAV1, SST, STAT1, STAT3, STAT4, STIM1, TAT, TAFAZZIN, HNF1B, ZEB1, TERT, TFRC, KLF10, TLR4, TM7SF2, TNF, TOP2A, TPD52L2, TTR, TULP3, EZR, VTN,
XPO1, XRCC1, XRCC3, ZNF142, LEPQTL1, DEK, NELFE, TFPI2, CUBN, CCDC6, PDHX, CDR3, MIA, NCOA3, CDC7, ULK1, DOC2A, IRS2, TNFSF13, TNFSF10, RIOK3, NRP2, NRP1, CCN5, F2RL3,
ARTN, DYRK1B, IL33R, DCLK1, RAB11B, PIWIL1, KL, NHERF1, TM9SF2, TJP2, NTN1, NAPSA, RBM39, FGFBP1, THOC1, HDAC6, PTPRU, SPRY2, RGS19, LILRB2, AKR1A1, TUBB3, CPQ, CIB1, AGPAT2,
GIPC1, LILRB1, COPS5, PTPRT, ANXA10, CTRC, CBX3, MMRN1, DKK1, TPX2, SMG1, PHLPP1, MAU2, CELA3B, MAPK8IP2, PADI4, TRIM29, PLA2G15, RAB38, CADM1, IL17RA, PART1, LRP10, CHD5, NUPR1,
GNMT, HPGDS, SLCO4A1, SLCO1B3, SETD2, FOXP3, ANGPTL4, LEF1, TLR7, HDAC7, KRT20, NSD3, NLRP2, KDM4D, ACSS2, LTB4R2, ACKR3, AKR1B10, SMAGP, S100A14, MUC3B, AHNAK, CLPTM1L, SBF2, MAGT1,
SARNP, NKX6-2, PLPP5, SPINK7, ACCS, ORAI1, IL33, CCDC34, MTDH, AZIN2, ANIB1, THEM4, PCP2, CD109, MUC17, BTLA, SLC5A8, CASC2, HSR, GADL1, STING1, PWAR4, LETR1, MIR100, MIR125A,
MIR126, MIR132, MIR145, MIR148A, MIR200A, MIR203A, MIR206, MIR212, MIR216A, MIR27A, MIR301A, MIR34A, MIR93, MIR328, MIR376C, MIR372, MIR375, MIR376B, MIR495, POTEF, SNHG8, HOTAIR, MIR876, MIR1297, MIR1266,
MIR1293, MIR1301, LINC01232, CCEPR

UMLS: C0281361
